Organism: Bos taurus
Source: Gene Ontology annotations
Aspect: biological process
Evidence codes: IEA electronic annotation; ISS sequence or structural similarity

Genes annotated directly (3):
- LETM1 (leucine zipper and EF-hand containing transmembrane protein 1): involved in, IEA; ISS
- SLC8B1 (solute carrier family 8 member B1): involved in, IEA
- TMEM65 (transmembrane protein 65): involved in, ISS

GO term: calcium export from the mitochondrion
A process in which a calcium ion (Ca2+) is transported out of the mitochondrial matrix, and into the cytosol.
Identifier: GO:0099093
Synonyms: calcium ion transmembrane export from mitochondrion; mitochondrial calcium release
Parent terms: is a mitochondrial calcium ion transmembrane transport; is a release of sequestered calcium ion into cytosol
